Disease: cancer
Species: Mus musculus
Database: Alliance of Genome Resources disease annotations
Description: A disease of cellular proliferation that is malignant and primary, characterized by uncontrolled cellular proliferation, local cell invasion and metastasis.
Identifier: DOID:162
Synonyms: cancers; malignant neoplasm; malignant tumor; primary cancer
Parent terms: is a disease of cellular proliferation
Child terms with annotated genes: organ system cancer (2369); cell type cancer (1755)
Further genes annotated only to more specific terms: 2232
Evidence codes: IEA electronic annotation

Associated genes (407):
- Sec61g (SEC61 translocon subunit gamma): implicated via orthology, IEA based on SSS1 (Sce)
- Insr: implicated via orthology, IEA based on InR (Dme)
- Ugp2: implicated via orthology, IEA based on UGP1 (Sce)
- Ppp2r5a: implicated via orthology, IEA based on pptr-1 (Cel)
- Cbx6: implicated via orthology, IEA based on Pc (Dme)
- Hsdl1: implicated via orthology, IEA based on IFA38 (Sce)
- Itgb3: implicated via orthology, IEA based on pat-3 (Cel)
- Smarca2: implicated via orthology, IEA based on swsn-4 (Cel)
- Pdgfra: implicated via orthology, IEA based on Pvr (Dme)
- Coasy: implicated via orthology, IEA based on CAB4 (Sce)
- Ddx17: implicated via orthology, IEA based on DBP2 (Sce)
- Cux1: implicated via orthology, IEA based on ct (Dme)
- Pard3b: implicated via orthology, IEA based on baz (Dme)
- Fech: implicated via orthology, IEA based on HEM15 (Sce)
- Gpm6a: implicated via orthology, IEA based on M6 (Dme)
- Cds2: implicated via orthology, IEA based on CDS1 (Sce)
- Pgk2: implicated via orthology, IEA based on PGK1 (Sce)
- Idi2: implicated via orthology, IEA based on IDI1 (Sce)
- Kntc1: implicated via orthology, IEA based on rod (Dme)
- Prkcz: implicated via orthology, IEA based on aPKC (Dme)
- Endou: implicated via orthology, IEA based on endu-2 (Cel)
- Tspan14: implicated via orthology, IEA based on tsp-12 (Cel)
- Trappc1: implicated via orthology, IEA based on BET5 (Sce)
- Top2b: implicated via orthology, IEA based on TOP2 (Sce)
- Ddx5: implicated via orthology, IEA based on DBP2 (Sce)
- Gdi1: implicated via orthology, IEA based on GDI1 (Sce)
- Akt1: implicated via orthology, IEA based on akt-1 (Cel)
- Tbx2: implicated via orthology, IEA based on TBX2 (Hsa), bi (Dme)
- Top1mt: implicated via orthology, IEA based on TOP1 (Sce)
- Chek1: implicated via orthology, IEA based on grp (Dme)
- Itga6: implicated via orthology, IEA based on ina-1 (Cel)
- Gli2: implicated via orthology, IEA based on ci (Dme)
- D2hgdh: implicated via orthology, IEA based on dhgd-1 (Cel)
- Nprl3 (nitrogen permease regulator-like 3): implicated via orthology, IEA based on NPR3 (Sce)
- Ptpn2: implicated via orthology, IEA based on Ptp61F (Dme)
- Map2k1: implicated via orthology, IEA based on Dsor1 (Dme)
- Nfya: implicated via orthology, IEA based on nfya-1 (Cel)
- Hacd1: implicated via orthology, IEA based on PHS1 (Sce)
- Tmem161a: implicated via orthology, IEA based on emei (Dme)
- Pals1: implicated via orthology, IEA based on sdt (Dme)
- Rabgef1: implicated via orthology, IEA based on Rabex-5 (Dme)
- Mapk8: implicated via orthology, IEA based on bsk (Dme)
- Ing3: implicated via orthology, IEA based on ing-3 (Cel)
- Stk4: implicated via orthology, IEA based on hpo (Dme)
- Rbx1: implicated via orthology, IEA based on HRT1 (Sce)
- Pcdh9: implicated via orthology, IEA based on shg (Dme)
- Idi1: implicated via orthology, IEA based on IDI1 (Sce)
- Atg4a-ps: implicated via orthology, IEA based on ATG4 (Sce)
- Stk3: implicated via orthology, IEA based on hpo (Dme)
- Dlg1 (discs large MAGUK scaffold protein 1): implicated via orthology, IEA based on dlg1 (Dme)
- Pgm3: implicated via orthology, IEA based on PCM1 (Sce)
- Tpm4: implicated via orthology, IEA based on TPM4 (Hsa)
- Xiap (X-linked inhibitor of apoptosis): implicated via orthology, IEA based on Diap1 (Dme)
- Ppp1cc: implicated via orthology, IEA based on GLC7 (Sce)
- Cand1: implicated via orthology, IEA based on cand-1 (Cel)
- Prox1: implicated via orthology, IEA based on pros (Dme)
- Psmb3: implicated via orthology, IEA based on PUP3 (Sce)
- Atoh7: implicated via orthology, IEA based on ato (Dme)
- Stat6: implicated via orthology, IEA based on Stat92E (Dme)
- Cenpa: implicated via orthology, IEA based on CSE4 (Sce)
- Tsg101: implicated via orthology, IEA based on TSG101 (Dme)
- Prox2: implicated via orthology, IEA based on pros (Dme)
- Meis3: implicated via orthology, IEA based on CUP9 (Sce)
- Nras (Nras proto-oncogene, GTPase): implicated via orthology, IEA based on Ras85D (Dme), let-60 (Cel)
- Top2a: implicated via orthology, IEA based on TOP2 (Sce)
- Nprl2: implicated via orthology, IEA based on NPR2 (Sce)
- Mvk: implicated via orthology, IEA based on ERG12 (Sce)
- Fen1: implicated via orthology, IEA based on RAD27 (Sce)
- Alkal1: implicated via orthology, IEA based on ALKAL1 (Hsa)
- Shmt1: implicated via orthology, IEA based on Shmt (Dme)
- Guk1: implicated via orthology, IEA based on GUK1 (Sce)
- Mapk3: implicated via orthology, IEA based on mpk-1 (Cel), rl (Dme)
- Braf: implicated via orthology, IEA based on Raf (Dme)
- Itgb6: implicated via orthology, IEA based on pat-3 (Cel)
- Ppp1ca (protein phosphatase 1 catalytic subunit alpha): implicated via orthology, IEA based on GLC7 (Sce)
- Arhgef1: implicated via orthology, IEA based on RhoGEF2 (Dme)
- Mef2b: implicated via orthology, IEA based on Mef2 (Dme)
- Cmpk1: implicated via orthology, IEA based on URA6 (Sce)
- Ell2: implicated via orthology, IEA based on ell-1 (Cel)
- Kank3 (KN motif and ankyrin repeat domains 3): implicated via orthology, IEA based on vab-19 (Cel)
- Nsdhl: implicated via orthology, IEA based on ERG26 (Sce)
- Sin3b: implicated via orthology, IEA based on Sin3A (Dme)
- Cab39: implicated via orthology, IEA based on HYM1 (Sce)
- Mettl13: implicated via orthology, IEA based on metl-13 (Cel)
- Trp53 (transformation related protein 53): implicated via orthology, IEA based on TP53 (Hsa), p53 (Dme), tp53 (Dre)
- Ttk: implicated via orthology, IEA based on Mps1 (Dme)
- Cdipt: implicated via orthology, IEA based on PIS1 (Sce)
- Arid1a: implicated via orthology, IEA based on let-526 (Cel)
- Hmbs: implicated via orthology, IEA based on HEM3 (Sce)
- Pif1: implicated via orthology, IEA based on PIF1 (Sce)
- Cdh3: implicated via orthology, IEA based on CDH3 (Hsa)
- Cdk1: implicated via orthology, IEA based on CDC28 (Sce)
- Ppp6c: implicated via orthology, IEA based on PpV (Dme)
- Cbx4: implicated via orthology, IEA based on Pc (Dme)
- Tyk2 (tyrosine kinase 2): implicated via orthology, IEA based on hop (Dme)
- Kat5: implicated via orthology, IEA based on ESA1 (Sce)
- Spopfm2: implicated via orthology, IEA based on rdx (Dme)
- Stat5a: implicated via orthology, IEA based on Stat92E (Dme)
- Nf2: implicated via orthology, IEA based on Mer (Dme)
- Rb1: implicated via orthology, IEA based on rb1 (Dre)
- Myl9: implicated via orthology, IEA based on sqh (Dme)
- Stat5b: implicated via orthology, IEA based on Stat92E (Dme)
- Pcdh1: implicated via orthology, IEA based on shg (Dme)
- Tomm20: implicated via orthology, IEA based on tomboy20 (Dme)
- Taok2: implicated via orthology, IEA based on Tao (Dme)
- Tert: implicated via orthology, IEA based on trt-1 (Cel)
- Cbx7: implicated via orthology, IEA based on Pc (Dme)
- Lrrk2 (leucine-rich repeat kinase 2): implicated via orthology, IEA based on LRRK2 (Hsa)
- Tbx3: implicated via orthology, IEA based on bi (Dme)
- Polr2g: implicated via orthology, IEA based on RPB7 (Sce)
- Rab5c: implicated via orthology, IEA based on Rab5 (Dme)
- Jak3 (Janus kinase 3): implicated via orthology, IEA based on hop (Dme)
- Ppp6r2: implicated via orthology, IEA based on fmt (Dme)
- Meis2: implicated via orthology, IEA based on CUP9 (Sce)
- Hif3a: implicated via orthology, IEA based on hif-1 (Cel)
- Parva (parvin, alpha): implicated via orthology, IEA based on parvin (Dme)
- Pcdh11x: implicated via orthology, IEA based on shg (Dme)
- Pinx1: implicated via orthology, IEA based on PXR1 (Sce)
- Birc3 (baculoviral IAP repeat-containing 3): implicated via orthology, IEA based on Diap1 (Dme)
- Cdk6: implicated via orthology, IEA based on cdk-4 (Cel)
- Tdpoz6: implicated via orthology, IEA based on rdx (Dme)
- Paxip1: implicated via orthology, IEA based on Ptip (Dme)
- Top1: implicated via orthology, IEA based on TOP1 (Sce)
- Rpl27a: implicated via orthology, IEA based on RpL27A (Dme)
- Acap2: implicated via orthology, IEA based on cnt-1 (Cel)
- Arpc4: implicated via orthology, IEA based on ARC19 (Sce)
- Vps36 (vacuolar protein sorting 36): implicated via orthology, IEA based on Vps36 (Dme)
- Tyms: implicated via orthology, IEA based on Ts (Dme)
- Ranbp6: implicated via orthology, IEA based on PSE1 (Sce)
- Hif1a: implicated via orthology, IEA based on hif-1 (Cel)
- Tti1: implicated via orthology, IEA based on TTI1 (Sce)
- Alkal2: implicated via orthology, IEA based on ALKAL2 (Hsa)
- Cenpe: implicated via orthology, IEA based on cmet (Dme)
- Phc1: implicated via orthology, IEA based on ph-d (Dme), ph-p (Dme)
- Mef2a: implicated via orthology, IEA based on Mef2 (Dme)
- Depdc5: implicated via orthology, IEA based on IML1 (Sce)
- Chic2: implicated via orthology, IEA based on tag-266 (Cel)
- Rock1: implicated via orthology, IEA based on Rok (Dme)
- Flt1: implicated via orthology, IEA based on Pvr (Dme)
- Sumo1: implicated via orthology, IEA based on SMT3 (Sce)
- Ring1: implicated via orthology, IEA based on Sce (Dme)
- Ercc4: implicated via orthology, IEA based on RAD1 (Sce)
- Itga7: implicated via orthology, IEA based on ina-1 (Cel)
- Gpsm2: implicated via orthology, IEA based on pins (Dme)
- Rbbp6 (retinoblastoma binding protein 6, ubiquitin ligase): implicated via orthology, IEA based on MPE1 (Sce)
- Ctnnb1: implicated via orthology, IEA based on arm (Dme)
- Psmc2: implicated via orthology, IEA based on RPT1 (Sce)
- Hsd17b12: implicated via orthology, IEA based on IFA38 (Sce)
- Plp1: implicated via orthology, IEA based on M6 (Dme)
- Psmc5: implicated via orthology, IEA based on RPT6 (Sce)
- Atp6v1c1 (ATPase, H+ transporting, lysosomal V1 subunit C1): implicated via orthology, IEA based on Vha44 (Dme)
- Rhobtb1: implicated via orthology, IEA based on RhoBTB (Dme)
- Flt4: implicated via orthology, IEA based on Pvr (Dme)
- Tia1: implicated via orthology, IEA based on Rox8 (Dme)
- Gnpnat1: implicated via orthology, IEA based on GNA1 (Sce)
- Csnk1d: implicated via orthology, IEA based on HRR25 (Sce)
- Pik3cb: implicated via orthology, IEA based on Pi3K92E (Dme)
- Eaf2 (ELL associated factor 2): implicated via orthology, IEA based on eaf-1 (Cel)
- Rbl2: implicated via orthology, IEA based on Rbf (Dme)
- Tdpoz1: implicated via orthology, IEA based on rdx (Dme)
- Arhgef12 (Rho guanine nucleotide exchange factor 12): implicated via orthology, IEA based on RhoGEF2 (Dme)
- Lats1: implicated via orthology, IEA based on wts (Dme)
- Itgb1: implicated via orthology, IEA based on pat-3 (Cel)
- Cnot2: implicated via orthology, IEA based on Rga (Dme)
- Itgb2l: implicated via orthology, IEA based on pat-3 (Cel)
- Wwox: implicated via orthology, IEA based on Wwox (Dme)
- Hipk2 (homeodomain interacting protein kinase 2): implicated via orthology, IEA based on Hipk (Dme)
- Jak1: implicated via orthology, IEA based on hop (Dme)
- Stx12 (syntaxin 12): implicated via orthology, IEA based on Syx7 (Dme)
- Sod2: implicated via orthology, IEA based on SOD2 (Sce)
- Phc2: implicated via orthology, IEA based on ph-d (Dme), ph-p (Dme)
- Notch1: implicated via orthology, IEA based on N (Dme), glp-1 (Cel)
- Adam17: implicated via orthology, IEA based on Tace (Dme)
- Llgl2: implicated via orthology, IEA based on l(2)gl (Dme)
- Tbc1d10c: implicated via orthology, IEA based on MSB3 (Sce)
- Itgb2: implicated via orthology, IEA based on pat-3 (Cel)
- Psma1: implicated via orthology, IEA based on PRE5 (Sce)
- Vbp1: implicated via orthology, IEA based on PAC10 (Sce)
- Cnot1: implicated via orthology, IEA based on Not1 (Dme)
- Smarca4: implicated via orthology, IEA based on SNF2 (Sce), swsn-4 (Cel)
- Tbc1d10a: implicated via orthology, IEA based on MSB3 (Sce)
- Nipbl: implicated via orthology, IEA based on SCC2 (Sce)
- Ppp6r1: implicated via orthology, IEA based on fmt (Dme)
- Axin1: implicated via orthology, IEA based on Axn (Dme)
- Tpi1: implicated via orthology, IEA based on TPI1 (Sce)
- Vps25: implicated via orthology, IEA based on Vps25 (Dme)
- Fxn: implicated via orthology, IEA based on YFH1 (Sce)
- Gdi2 (GDP dissociation inhibitor 2): implicated via orthology, IEA based on GDI1 (Sce)
- Pip5k1a: implicated via orthology, IEA based on MSS4 (Sce)
- Dst: implicated via orthology, IEA based on shot (Dme)
- Stk11: implicated via orthology, IEA based on Lkb1 (Dme)
- Matk: implicated via orthology, IEA based on Csk (Dme)
- Insrr: implicated via orthology, IEA based on InR (Dme)
- Kank2: implicated via orthology, IEA based on vab-19 (Cel)
- Trp63: implicated via orthology, IEA based on p53 (Dme)
- Csnk1e: implicated via orthology, IEA based on HRR25 (Sce)
- Parvb: implicated via orthology, IEA based on parvin (Dme)
- Yap1: implicated via orthology, IEA based on yki (Dme)
- Cux2: implicated via orthology, IEA based on ct (Dme)
- Araf: implicated via orthology, IEA based on Raf (Dme)
- Dll1: implicated via orthology, IEA based on Delta (Dme)
- Nop2 (NOP2 nucleolar protein): implicated via orthology, IEA based on NOP2 (Sce)
- Dhfr: implicated via orthology, IEA based on DFR1 (Sce)
- Hsd17b3: implicated via orthology, IEA based on IFA38 (Sce)
- Cdk3: implicated via orthology, IEA based on CDC28 (Sce)
- Cnot3: implicated via orthology, IEA based on Not3 (Dme)
- Igf1r: implicated via orthology, IEA based on InR (Dme)
- Wdr18: implicated via orthology, IEA based on pro-1 (Cel)
- Tdpoz9: implicated via orthology, IEA based on rdx (Dme)
- Esrrb: implicated via orthology, IEA based on ERR (Dme)
- Afdn: implicated via orthology, IEA based on cno (Dme)
- Ccne2 (cyclin E2): implicated via orthology, IEA based on CycE (Dme)
- Calm3 (calmodulin 3): implicated via orthology, IEA based on CMD1 (Sce)
- Gli1: implicated via orthology, IEA based on ci (Dme)
- Ppp2r5b: implicated via orthology, IEA based on pptr-1 (Cel)
- Psmd12: implicated via orthology, IEA based on RPN5 (Sce)
- Llgl1: implicated via orthology, IEA based on l(2)gl (Dme)
- Phc3: implicated via orthology, IEA based on ph-d (Dme), ph-p (Dme)
- Rhobtb2: implicated via orthology, IEA based on RhoBTB (Dme)
- Rnf2: implicated via orthology, IEA based on Sce (Dme)
- Csnk1a1: implicated via orthology, IEA based on HRR25 (Sce)
- Septin7: implicated via orthology, IEA based on pnut (Dme)
- Ppp1cb: implicated via orthology, IEA based on GLC7 (Sce)
- Tpk1: implicated via orthology, IEA based on THI80 (Sce)
- Gpm6b: implicated via orthology, IEA based on M6 (Dme)
- Hipk3: implicated via orthology, IEA based on Hipk (Dme)
- Stat2: implicated via orthology, IEA based on Stat92E (Dme)
- Jup: implicated via orthology, IEA based on arm (Dme)
- Pgk1: implicated via orthology, IEA based on PGK1 (Sce)
- Sqle: implicated via orthology, IEA based on ERG1 (Sce)
- Pard3: implicated via orthology, IEA based on baz (Dme)
- Itgb5: implicated via orthology, IEA based on pat-3 (Cel)
- Alk: implicated via orthology, IEA based on ALK (Hsa), Alk (Dme)
- Aldh7a1: implicated via orthology, IEA based on Aldh7A1 (Dme)
- Tial1: implicated via orthology, IEA based on Rox8 (Dme)
- Ptpn1: implicated via orthology, IEA based on Ptp61F (Dme)
- Sav1: implicated via orthology, IEA based on sav (Dme)
- Prkci: implicated via orthology, IEA based on aPKC (Dme)
- Mef2c: implicated via orthology, IEA based on Mef2 (Dme)
- Tspan17: implicated via orthology, IEA based on tsp-12 (Cel)
- Ppcs: implicated via orthology, IEA based on CAB2 (Sce)
- Mtor: implicated via orthology, IEA based on TOR1 (Sce)
- Tdpoz2: implicated via orthology, IEA based on rdx (Dme)
- Atoh1: implicated via orthology, IEA based on ato (Dme)
- Akt2: implicated via orthology, IEA based on akt-1 (Cel)
- Spopfm3: implicated via orthology, IEA based on rdx (Dme)
- Yars1: implicated via orthology, IEA based on TYS1 (Sce)
- Ube2i: implicated via orthology, IEA based on UBC9 (Sce)
- Mycn: implicated via orthology, IEA based on Myc (Dme)
- Dlg4: implicated via orthology, IEA based on dlg1 (Dme)
- Frmd6: implicated via orthology, IEA based on ex (Dme)
- Hras: implicated via orthology, IEA based on HRAS (Hsa), Ras85D (Dme), let-60 (Cel)
- Meis1: implicated via orthology, IEA based on CUP9 (Sce)
- Tspan5 (tetraspanin 5): implicated via orthology, IEA based on tsp-12 (Cel)
- S100a4: implicated via orthology, IEA based on S100A4 (Hsa)
- Atg4c: implicated via orthology, IEA based on ATG4 (Sce)
- Rbl1: implicated via orthology, IEA based on Rbf (Dme)
- Tdpoz5: implicated via orthology, IEA based on rdx (Dme)
- Nek2: implicated via orthology, IEA based on Nek2 (Dme)
- Ube3a: implicated via orthology, IEA based on UBE3A (Hsa)
- Hsp90ab1: implicated via orthology, IEA based on HSC82 (Sce)
- Idh1: implicated via orthology, IEA based on Idh (Dme)
- Gpsm1: implicated via orthology, IEA based on pins (Dme)
- Msh2: implicated via orthology, IEA based on MSH2 (Sce)
- Pten: implicated via orthology, IEA based on Pten (Dme), daf-18 (Cel)
- Pip4k2a: implicated via orthology, IEA based on MSS4 (Sce)
- Atg4a: implicated via orthology, IEA based on ATG4 (Sce)
- Msh6: implicated via orthology, IEA based on MSH6 (Sce)
- Ipo5: implicated via orthology, IEA based on PSE1 (Sce)
- Epas1: implicated via orthology, IEA based on hif-1 (Cel)
- Mad2l1: implicated via orthology, IEA based on mad2 (Dme)
- Cdc42: implicated via orthology, IEA based on Cdc42 (Dme)
- Spop: implicated via orthology, IEA based on rdx (Dme)
- Smarcc2: implicated via orthology, IEA based on swsn-1 (Cel)
- Ccne1: implicated via orthology, IEA based on CycE (Dme)
- Itgb7: implicated via orthology, IEA based on pat-3 (Cel)
- Erbb2: implicated via orthology, IEA based on Egfr (Dme)
- Nkx2-2: implicated via orthology, IEA based on ceh-22 (Cel)
- Ppp6r3: implicated via orthology, IEA based on fmt (Dme)
- Birc2: implicated via orthology, IEA based on Diap1 (Dme)
- Kras: implicated via orthology, IEA based on KRAS (Hsa), Ras85D (Dme), let-60 (Cel)
- Sumo2 (small ubiquitin-like modifier 2): implicated via orthology, IEA based on SMT3 (Sce)
- Cnot6: implicated via orthology, IEA based on twin (Dme)
- Cnot8: implicated via orthology, IEA based on Pop2 (Dme)
- Ssrp1: implicated via orthology, IEA based on POB3 (Sce)
- Grtp1 (GH regulated TBC protein 1): implicated via orthology, IEA based on MSB3 (Sce)
- Mycs: implicated via orthology, IEA based on Myc (Dme)
- Scrib: implicated via orthology, IEA based on SCRIB (Hsa), scrib (Dme)
- Jak2: implicated via orthology, IEA based on hop (Dme)
- Pcdh20: implicated via orthology, IEA based on shg (Dme)
- Qki: implicated via orthology, IEA based on gld-1 (Cel)
- Myl12b: implicated via orthology, IEA based on sqh (Dme)
- Vps33a: implicated via orthology, IEA based on car (Dme)
- Map2k2: implicated via orthology, IEA based on Dsor1 (Dme)
- Axin2: implicated via orthology, IEA based on Axn (Dme)
- Rab5b: implicated via orthology, IEA based on Rab5 (Dme)
- Tmem161b: implicated via orthology, IEA based on emei (Dme)
- Lig1: implicated via orthology, IEA based on CDC9 (Sce)
- Atr: implicated via orthology, IEA based on mei-41 (Dme)
- Cnot6l: implicated via orthology, IEA based on twin (Dme)
- Pip4k2b: implicated via orthology, IEA based on MSS4 (Sce)
- Flad1: implicated via orthology, IEA based on FAD1 (Sce)
- Lats2 (large tumor suppressor 2): implicated via orthology, IEA based on wts (Dme)
- Tdpoz3 (TD and POZ domain containing 3): implicated via orthology, IEA based on rdx (Dme)
- Pole: implicated via orthology, IEA based on POL2 (Sce)
- Pigz: implicated via orthology, IEA based on SMP3 (Sce)
- Msh3: implicated via orthology, IEA based on MSH3 (Sce)
- Vps16: implicated via orthology, IEA based on Vps16A (Dme)
- Dll4: implicated via orthology, IEA based on Delta (Dme)
- Nkx2-9: implicated via orthology, IEA based on ceh-22 (Cel)
- Cab39l: implicated via orthology, IEA based on HYM1 (Sce)
- Cnot7 (CCR4-NOT transcription complex, subunit 7): implicated via orthology, IEA based on Pop2 (Dme)
- Wwtr1: implicated via orthology, IEA based on yki (Dme)
- Calml3: implicated via orthology, IEA based on CMD1 (Sce)
- Hacd2: implicated via orthology, IEA based on PHS1 (Sce)
- Vps18: implicated via orthology, IEA based on dor (Dme)
- Atg4d: implicated via orthology, IEA based on ATG4 (Sce)
- Dlg2: implicated via orthology, IEA based on dlg1 (Dme)
- Rfk: implicated via orthology, IEA based on FMN1 (Sce)
- Smarcc1: implicated via orthology, IEA based on swsn-1 (Cel)
- Trip12: implicated via orthology, IEA based on UFD4 (Sce)
- Notch3: implicated via orthology, IEA based on N (Dme), glp-1 (Cel)
- Atg4b: implicated via orthology, IEA based on ATG4 (Sce)
- Ell: implicated via orthology, IEA based on ell-1 (Cel)
- Bub3: implicated via orthology, IEA based on Bub3 (Dme)
- Atp6v1c2: implicated via orthology, IEA based on Vha44 (Dme)
- Kdr: implicated via orthology, IEA based on Pvr (Dme)
- Trp73: implicated via orthology, IEA based on p53 (Dme)
- Dut: implicated via orthology, IEA based on DUT1 (Sce)
- Shmt2: implicated via orthology, IEA based on Shmt (Dme)
- Cdk2: implicated via orthology, IEA based on CDC28 (Sce)
- Cand2: implicated via orthology, IEA based on cand-1 (Cel)
- Brca2: implicated via orthology, IEA based on Brca2 (Rno)
- Rpl30: implicated via orthology, IEA based on RPL30 (Sce)
- Stx7: implicated via orthology, IEA based on Syx7 (Dme)
- Slc67a1: implicated via orthology, IEA based on C53B4.3 (Cel)
- Ret: implicated via orthology, IEA based on Ret (Dme)
- Notch2: implicated via orthology, IEA based on N (Dme), glp-1 (Cel)
- Esrrg (estrogen-related receptor gamma): implicated via orthology, IEA based on ERR (Dme)
- Mapk9: implicated via orthology, IEA based on bsk (Dme)
- Atm: implicated via orthology, IEA based on TEL1 (Sce)
- Pip5k1b: implicated via orthology, IEA based on MSS4 (Sce)
- Dhdds: implicated via orthology, IEA based on RER2 (Sce)
- Raf1: implicated via orthology, IEA based on RAF1 (Hsa), Raf (Dme)
- Gli3: implicated via orthology, IEA based on ci (Dme)
- Get3: implicated via orthology, IEA based on asna-1 (Cel)
- Calm2: implicated via orthology, IEA based on CMD1 (Sce)
- Macf1: implicated via orthology, IEA based on shot (Dme)
- Pold2: implicated via orthology, IEA based on POL31 (Sce)
- Setd2: implicated via orthology, IEA based on Set2 (Dme)
- Txnl4a: implicated via orthology, IEA based on DIB1 (Sce)
- Pip5k1c: implicated via orthology, IEA based on MSS4 (Sce)
- Spopl: implicated via orthology, IEA based on rdx (Dme)
- Ndc80: implicated via orthology, IEA based on NDC80 (Sce)
- Erbb4: implicated via orthology, IEA based on Egfr (Dme)
- Snu13: implicated via orthology, IEA based on SNU13 (Sce)
- Gstt1: implicated via orthology, IEA based on GSTT1 (Hsa)
- Stat4: implicated via orthology, IEA based on Stat92E (Dme)
- Kank4: implicated via orthology, IEA based on vab-19 (Cel)
- Lsm4: implicated via orthology, IEA based on LSM4 (Sce)
- Sumo3: implicated via orthology, IEA based on SMT3 (Sce)
- Thg1l: implicated via orthology, IEA based on THG1 (Sce)
- Snf8: implicated via orthology, IEA based on lsn (Dme)
- Kank1: implicated via orthology, IEA based on vab-19 (Cel)
- Hipk1: implicated via orthology, IEA based on Hipk (Dme)
- Ppp2r5e: implicated via orthology, IEA based on pptr-1 (Cel)
- Ltk: implicated via orthology, IEA based on Alk (Dme)
- Dlg3: implicated via orthology, IEA based on dlg1 (Dme)
- Mapk10: implicated via orthology, IEA based on bsk (Dme)
- Itga3: implicated via orthology, IEA based on ina-1 (Cel)
- Tdpoz8: implicated via orthology, IEA based on rdx (Dme)
- Rab5a (RAB5A, member RAS oncogene family): implicated via orthology, IEA based on Rab5 (Dme)
- Pcdh7: implicated via orthology, IEA based on shg (Dme)
- Myc: implicated via orthology, IEA based on Myc (Dme)
- Itgb8: implicated via orthology, IEA based on pat-3 (Cel)
- Egfr: implicated via orthology, IEA based on Egfr (Dme)
- Dna2: implicated via orthology, IEA based on DNA2 (Sce)
- Rft1: implicated via orthology, IEA based on RFT1 (Sce)
- Akt3: implicated via orthology, IEA based on akt-1 (Cel)
- Tdpoz4 (TD and POZ domain containing 4): implicated via orthology, IEA based on rdx (Dme)
- Acap3: implicated via orthology, IEA based on cnt-1 (Cel)
- Calm1: implicated via orthology, IEA based on CMD1 (Sce)
- Cdk4: implicated via orthology, IEA based on cdk-4 (Cel)
- Erbb3: implicated via orthology, IEA based on Egfr (Dme)
- Chic1: implicated via orthology, IEA based on tag-266 (Cel)
- Esrra: implicated via orthology, IEA based on ERR (Dme)
- Timm50: implicated via orthology, IEA based on ttm2 (Dme)
- Taok1: implicated via orthology, IEA based on Tao (Dme)
- Taok3: implicated via orthology, IEA based on Tao (Dme)
- Hsp90aa1: implicated via orthology, IEA based on HSC82 (Sce)
- Mef2d: implicated via orthology, IEA based on Mef2 (Dme)
- Mapk1: implicated via orthology, IEA based on mpk-1 (Cel), rl (Dme)
- Rock2: implicated via orthology, IEA based on Rok (Dme)
- Acap1: implicated via orthology, IEA based on cnt-1 (Cel)
- Cds1: implicated via orthology, IEA based on CDS1 (Sce)
- Stat3: implicated via orthology, IEA based on Stat92E (Dme)
- Arid1b: implicated via orthology, IEA based on let-526 (Cel)
- Map2k7: implicated via orthology, IEA based on hep (Dme)
- Sin3a: implicated via orthology, IEA based on Sin3A (Dme)
- Stat1: implicated via orthology, IEA based on Stat92E (Dme)
- Rad54l: implicated via orthology, IEA based on okr (Dme)
- Cbx8: implicated via orthology, IEA based on Pc (Dme)
- Eaf1: implicated via orthology, IEA based on eaf-1 (Cel)
- Pik3cd: implicated via orthology, IEA based on Pi3K92E (Dme)
- Csk: implicated via orthology, IEA based on Csk (Dme)
- Lck (lck proto-oncogene, Src family tyrosine kinase): implicated via orthology, IEA based on Src64B (Dme)
- Arhgef11: implicated via orthology, IEA based on RhoGEF2 (Dme)
